Organism: Homo sapiens
Source: Enrichr library ARCHS4 TFs Coexp
Set type: genes whose expression correlates most with the named gene across public RNA-seq samples
Resource: http://amp.pharm.mssm.edu/archs4

Genes (299):
BMPR1B, SLC60A2P1, CEP43, PDGFA, PGBD4, HTATSF1P1, RGS9, UBE2D4, ATAD3C, FFAR1, RSKR, MRLN, PARM1, PTGR2, KCNJ2, RASGEF1B, FFAR4, SYNGR4, TMED4, AC073065.3, MACC1, LRTM1, MYO3A, CHGB, KCNJ3,
PAX6, TSPAN7, RP11-385J1.3, GCM1, GCNT4, MLLT3, ZNF688, PDZD7, GBP1P1, GMFB, TMEM176B, NEUROD2, FOXP1, GPR35, ABCC8, SAMD5, RAB3B, ZNF414, CAMK2B, BMP5, PAK3, CTD-2299E8.1, RNF150, ZNF835, COX17,
RIC3, TBC1D24, DPP6, GC, PAQR7, PTPRN2, PER2, PAPSS2, RAB22A, HMGCLL1, AC073055.2, MGAT4C, CEP126, MYO15A, PCDHA5, KCNK3, PAM, TMEM17, PCDHB1, NAA20, RASGRF1, CSNK1A1, SVOP, RPSAP48, PTEN,
VWA5B2, KCNH6, SPCS1, FXYD6-FXYD2, COA8, KCNK16, BROX, GIPR, HMGN1P14, TMEM236, SPATA17, BTN3A2, RP11-628J14.1, SLC24A2, MIA2, APOOL, SHOX, RIMS2, RGS7, FAM124A, EGR4, DNASE1, VDAC1P8, RP11-484L7.1, RP11-24B13.2,
GPR119, SAMD12, MBOAT4, CADPS, VLDLR, KCNMB2, ARID3A, DEPP1, RP11-16E23.4, PPY2P, MTHFD2P1, AMER3, SPATA4, GAD2, HNRNPA1P54, RP11-307A17.2, SSTR2, ELAPOR1, TSPYL1, RBFOX3, LCMT2, MARCKSL1P2, MAS1, ENTPD3, SEC11C,
SYT14, SLITRK4, PLEKHA3, ARFGEF3, Z97634.3, PRXL2C, TNFSF13B, SLC25A48, SSR4, LIPH, GPM6A, CIROZ, SCIN, FXYD2, ELL2, MAST4, G6PC2, USP8, BCDIN3D, GCH1, SHISAL2B, TTC39A, INS, AKAIN1, ARHGEF26,
RP11-113I24.1, FAP, VRK3, RP1-34L19.1, LPIN3, CRIPT, RNASEK-C17orf49, RABGAP1L, NABP1, CHST5, PFKFB2, NR0B1, GJD2, SEC22B, MYO10, CYSTM1, WSCD2, RAB21, GCG, LRRC69, RSRC1, ACVR1C, ARHGAP1, ZNF302, TMED6,
ZBTB25, MARVELD2, RP11-290O12.1, NOG, CMB9-22P13.1, BPNT1, LLNLF-187D8.1, FAM174B, TTR, SCG2, CADM1, RP11-354K4.1, SLITRK5, PCSK2, QPCT, NPFFR1, PEMT, RNASEK, UBE2W, USP27X, RP11-179A10.2, SCGN, EML6, APOBEC3D, RAB26,
HS3ST1, ERO1B, BTBD7P1, TM4SF4, TMEM59, ICA1, MOB1B, RRAGD, PLD5, ZNF969P, RP11-229P13.2, NTNG1, EGR1, FAM76A, ZBTB20, CTD-2521M24.4, KCNA5, SLC25A45, RP11-460G11.2, PTPRN, CHMP3, GSTO2, SLC38A4, ZNF99, LOXL4,
DNAJC12, SLC7A8, CFC1, PHKG1, ST18, SLC30A8, BEX1, ELAVL4, RP5-928E24.4, IAPP, UCN3, TUSC3, BEX2, CYP4V2, ABC7-42418200C9.1, WIPF3, ANO5, PLCXD3, PLCE1, CACNA1A, PHC3, ENPP2, TVP23B, DNMT3A, CASR,
MOGAT3, CPE, WNT4, MIER1, RP11-515E23.1, FKBP9P1, NKX2-2, RIN2, TPD52, CEP15, PPY, PCSK1, CRYBA2, ST8SIA3, RP11-154D6.2, ARIH1, KLLN, EXPH5, RP11-324H7.1, IRF2BPL, CNNM2, CFC1B, PDE11A, ZDHHC2, RAB12,
HEPACAM2, TTC28, SSTR3, ISL1, RGS4, CDRT15P14, ARX, RPS6KA6, CPEB1, SVIP, KCTD19, RFX6, INS-IGF2, PIAS2, SCAND2P, SAR1B, SCG3, CACNA1D, FBXO48, PALS2, CNNM1, HEPACAM, INSM1, MARCHF6

Gene set: NEUROD1 human tf ARCHS4 coexpression
